microRNA set: FAM107B
Species: Homo sapiens
Database: miEAA, NPInter mature

microRNAs (117):
- hsa-miR-100-3p
- hsa-miR-105-3p
- hsa-miR-106a-3p
- hsa-miR-106b-3p
- hsa-miR-1179
- hsa-miR-1200
- hsa-miR-1236-3p
- hsa-miR-1250-5p
- hsa-miR-1276
- hsa-miR-1283
- hsa-miR-1284
- hsa-miR-130a-3p
- hsa-miR-130b-3p
- hsa-miR-1323
- hsa-miR-140-3p
- hsa-miR-142-3p
- hsa-miR-145-3p
- hsa-miR-154-3p
- hsa-miR-16-2-3p
- hsa-miR-181a-3p
- hsa-miR-181b-5p
- hsa-miR-181c-3p
- hsa-miR-181d-5p
- hsa-miR-183-3p
- hsa-miR-186-3p
- hsa-miR-195-3p
- hsa-miR-199a-3p
- hsa-miR-199b-3p
- hsa-miR-19a-3p
- hsa-miR-19b-1-5p
- hsa-miR-19b-2-5p
- hsa-miR-204-5p
- hsa-miR-20b-3p
- hsa-miR-21-3p
- hsa-miR-211-5p
- hsa-miR-2115-3p
- hsa-miR-224-3p
- hsa-miR-2278
- hsa-miR-26b-3p
- hsa-miR-28-3p
- hsa-miR-300
- hsa-miR-301a-3p
- hsa-miR-301b-3p
- hsa-miR-30a-3p
- hsa-miR-30d-3p
- hsa-miR-30e-3p
- hsa-miR-3133
- hsa-miR-3143
- hsa-miR-3156-5p
- hsa-miR-3174
- hsa-miR-3188
- hsa-miR-3199
- hsa-miR-320a-3p
- hsa-miR-320b
- hsa-miR-320c
- hsa-miR-335-3p
- hsa-miR-3666
- hsa-miR-371a-3p
- hsa-miR-374a-3p
- hsa-miR-374b-3p
- hsa-miR-381-3p
- hsa-miR-410-3p
- hsa-miR-4262
- hsa-miR-4263
- hsa-miR-4273
- hsa-miR-4274
- hsa-miR-4276
- hsa-miR-4287
- hsa-miR-4295
- hsa-miR-4317
- hsa-miR-432-3p
- hsa-miR-4320
- hsa-miR-4324
- hsa-miR-4329
- hsa-miR-454-3p
- hsa-miR-489-3p
- hsa-miR-513c-5p
- hsa-miR-514b-3p
- hsa-miR-5195-3p
- hsa-miR-519d-3p
- hsa-miR-520d-3p
- hsa-miR-524-3p
- hsa-miR-526b-3p
- hsa-miR-544a
- hsa-miR-545-3p
- hsa-miR-548a-3p
- hsa-miR-548c-3p
- hsa-miR-548d-3p
- hsa-miR-548e-3p
- hsa-miR-548f-3p
- hsa-miR-548l
- hsa-miR-548o-3p
- hsa-miR-548p
- hsa-miR-548t-5p
- hsa-miR-554
- hsa-miR-5590-3p
- hsa-miR-570-3p
- hsa-miR-575
- hsa-miR-576-3p
- hsa-miR-577
- hsa-miR-586
- hsa-miR-589-3p
- hsa-miR-590-3p
- hsa-miR-615-3p
- hsa-miR-626
- hsa-miR-641
- hsa-miR-655-3p
- hsa-miR-656-3p
- hsa-miR-659-3p
- hsa-miR-708-3p
- hsa-miR-875-3p
- hsa-miR-877-3p
- hsa-miR-888-3p
- hsa-miR-890
- hsa-miR-924
- hsa-miR-93-3p
- hsa-miR-944
